rhombomere 4 morphogenesis
Danio rerio, FishEnrichr library Phenotype GeneRIF Predicted zscore

Set type: genes predicted for the term from their co-expression with genes already linked to it

Genes (82):
ackr3b, ajuba, akt2, alcamb, amotl2a, arf1, ascl1b, boc, cdh2, cdkn1ca, cdon, cemip2, col18a1a, col4a5, col4a6, cxcl12b, dag1, dbx1b, dla, dld, dlx3b, e2f7, epha4a, ephb4a, ephb4b,
ewsr1a, fbn3, fgf3, fgfr1a, fgfr2, foxc1a, frem1b, fzd7a, gbx2, gli1, gli2a, gli2b, gpc4, greb1, hapln1a, her8a, hoxb1a, hoxd4a, id1, igf2bp1, isl2a, jam3b, lama1, lamb1a, lfng,
mdka, meis3, meox1, myf5, net1, neurog1, nkx6-1, nog1, notch3, nrarpa, olig4, pard6gb, pcdh18b, plod1a, ptch2, ryk, sae1, sec31a, selenoh, serpinh1b, smarca4a, smo, sox11a, sox2, sox9a,
sulf1, tfap2a, wls, wnt5b, yap1, ybx1, znf503
